GO term: response to thyroid hormone
Species: Rattus norvegicus
Database: Gene Ontology annotations
Description: A change in state or activity of a cell or an organism (in terms of movement, secretion, enzyme production, gene expression, etc.) as a result of a thyroid hormone stimulus.
Identifier: GO:0097066
Synonyms: response to thyroid hormone stimulus
Parent terms: is a response to hormone
Child terms with annotated genes: cellular response to thyroid hormone stimulus (19); response to thyroxine (11)
Aspect: biological process
Evidence codes: IDA direct assay; IEP expression pattern; IMP mutant phenotype; ISO sequence orthology; ISS sequence or structural similarity

Genes annotated directly (24):
- Ace (angiotensin I converting enzyme): involved in, IEP PMID:1659346
- Ak2 (adenylate kinase 2): involved in, IEP PMID:21563808
- Akr1b1 (aldo-keto reductase family 1 member B1): involved in, IEP PMID:19422879
- Anxa2 (annexin A2): involved in, IEP PMID:9022675
- Anxa5 (annexin A5): involved in, IEP PMID:9022675
- C2 (complement C2): involved in, IMP PMID:22370704
- Cab39 (calcium binding protein 39): involved in, IEP PMID:18669938
- Cfb (complement factor B): involved in, IMP PMID:22370704
- Cox5b (cytochrome c oxidase subunit 5B): involved in, IEP PMID:14970006
- Drd4 (dopamine receptor D4): involved in, IEP PMID:19482058
- F7 (coagulation factor VII): involved in, IEP PMID:21382270
- Fga (fibrinogen alpha chain): involved in, IEP PMID:4211972
- Flg (filaggrin): involved in, IEP PMID:9740236
- Gba1 (glucosylceramidase beta 1): involved in, IDA PMID:9101438
- Hes1 (hes family bHLH transcription factor 1): involved in, IEP PMID:15862623
- Hpn (hepsin): involved in, ISS; ISO
- Igf1 (insulin-like growth factor 1): involved in, IEP PMID:8532765
- Keap1 (Kelch-like ECH-associated protein 1): involved in, IEP PMID:22649286
- L1cam (L1 cell adhesion molecule): involved in, IEP PMID:11085884
- Mb (myoglobin): involved in, IEP PMID:25098716
- Ppargc1a (PPARG coactivator 1 alpha): involved in, IEP PMID:15605382
- Slc26a5 (solute carrier family 26 member 5): involved in, IEP PMID:11867734; IEP PMID:20006695
- Slc34a1 (solute carrier family 34 member 1): involved in, IEP PMID:10098486
- Stk11 (serine/threonine kinase 11): involved in, IEP PMID:18669938

Further genes annotated to more specific terms (24):
- Abcb1a (ATP binding cassette subfamily B member 1A)
- Atp1a3 (ATPase Na+/K+ transporting subunit alpha 3)
- Bmp4 (bone morphogenetic protein 4)
- Brd8 (bromodomain containing 8)
- Col1a2 (collagen type I alpha 2 chain)
- Crls1 (cardiolipin synthase 1)
- Ctsb (cathepsin B)
- Ctsh (cathepsin H)
- Ctsl (cathepsin L)
- Ctss (cathepsin S)
- Eif5a (eukaryotic translation initiation factor 5A)
- F2 (coagulation factor II, thrombin)
- Gclc (glutamate-cysteine ligase, catalytic subunit)
- Gclm (glutamate cysteine ligase, modifier subunit)
- Gh1 (growth hormone 1)
- Ghsr (growth hormone secretagogue receptor)
- Hspa9 (heat shock protein family A (Hsp70) member 9)
- Inhbb (inhibin subunit beta B)
- Med1 (mediator complex subunit 1)
- Nat1 (N-acetyltransferase 1)
- Rdx (radixin)
- Thrb (thyroid hormone receptor beta)
- Tomm70 (translocase of outer mitochondrial membrane 70)
- Txn1 (thioredoxin 1)
